Organism: Rattus norvegicus
Source: Rat Genome Database disease ontology annotations
Evidence codes: ISO sequence orthology

Genes annotated directly (7):
- Hcar2 (hydroxycarboxylic acid receptor 2): ISO from CTD PMID:16322797
- Ptgs1 (prostaglandin-endoperoxide synthase 1): ISO from CTD PMID:16322797
- Oxt (oxytocin/neurophysin I prepropeptide): ISO from CTD PMID:7080326
- Tpsab1 (tryptase alpha/beta 1): ISO from CTD PMID:27749843
- Vip (vasoactive intestinal peptide): ISO from CTD PMID:10233493
- Alpl (alkaline phosphatase, biomineralization associated): ISO from ClinVar PMID:10332035
- Aldh2 (aldehyde dehydrogenase 2 family member): ISO from CTD PMID:8903321

Disease: Flushing
A transient reddening of the face that may be due to fever, certain drugs, exertion, stress, or a disease process.
Identifier: DOID:9007763
Synonyms: Flushings
Parent terms: is a Signs and Symptoms
